Relations of Homo sapiens FRMD8 in MSigDB transcription factor motif sets, through Pathway Commons

FRMD8 has its expression controlled by SPI1.